Organism: Homo sapiens
Source: Harmonizome dataset Pathway Commons Protein-Protein Interactions
Set type: interacting protein
Association: protein-protein associations from low-throughput or high-throughput protein-protein interaction data
Measurement: association by data aggregation

Genes (837):
ABCA1, ABCA9, ABCB1, ABRA, ACACA, ACACB, ACOT9, ACTC1, ACTG1, ADAMTS20, ADIPOR1, ADNP, AFAP1, AGBL1, AGK, AGPAT1, AHNAK, AHNAK2, AIFM1, AIFM2, AIMP1, AIMP2, AJAP1, AKAP1, AKAP8,
ALPK3, ALYREF, AMOTL2, ANLN, ANXA2, AP4B1, ARFGAP1, ARG1, ARID4B, ARID5B, ARSB, ASPH, ASPM, ATAD3A, ATAD3B, ATM, ATP5F1A, ATP5F1C, ATP5F1D, ATP5MF, ATP5PB, ATP5PD, ATP5PO, ATP6V1D, BAHCC1,
BCAS2, BCLAF1, BICRA, BMS1, BPTF, BRD10, BRWD1, BUB1, BYSL, C1QBP, C4A, CACNA1G, CALCOCO2, CALD1, CALM1, CALU, CAMK2D, CAPRIN1, CAV1, CAV2, CAV3, CAVIN1, CAVIN2, CBFB, CCAR1,
CCDC86, CCM2L, CCT2, CCT3, CCT4, CCT5, CCT6A, CCT7, CCT8, CDC26, CDC42, CDC42EP1, CDC5L, CDH2, CDK2AP1, CDK5RAP2, CDV3, CDYL, CENPV, CEP170, CEP55, CFAP91, CFL1, CHAF1B, CHCHD1,
CHCHD3, CHLSN, CIRBP, CKAP4, CLEC11A, CLSTN1, CNMD, CNOT11, CNOT4, CNP, CNTN5, CPSF1, CPSF2, CPSF6, CPSF7, CPT1A, CROCC, CSDE1, CSF1, CSMD2, CSPP1, CSTF3, CTBP1, CTCF, CTNND1,
CTPS1, CTR9, CYBA, CYC1, CYP2U1, DACT1, DAP3, DARS1, DAZAP1, DDOST, DDRGK1, DDX1, DDX17, DDX18, DDX21, DDX23, DDX24, DDX27, DDX28, DDX3X, DDX47, DDX5, DDX50, DDX51, DDX54,
DDX56, DDX6, DENND3, DENND6B, DHCR24, DHX15, DHX16, DHX58, DHX9, DIP2B, DIRAS2, DKC1, DNAH8, DNAJB11, DNAJB12, DNAJC13, DNAJC9, DOCK7, DPM1, DPY30, DRG1, DUSP15, DYNC1LI1, DYNLRB1, ECSIT,
EEF1B2, EEF1D, EEF1G, EFTUD2, EHHADH, EIF2S1, EIF2S3, EIF3A, EIF3B, EIF3C, EIF3D, EIF3E, EIF3F, EIF3G, EIF3H, EIF3I, EIF3K, EIF3L, EIF3M, EIF4B, EIF4G1, EIF4H, ELAVL1, ELFN1, EMG1,
EP400, EPB41L1, EPC1, EPRS1, EPS15L1, ERBIN, ERC1, ERP44, ESF1, ESYT1, ESYT2, ETV3, ETV6, EWSR1, EXOSC1, EXOSC4, EXOSC5, EXOSC6, FAF2, FAM117B, FAM120A, FANCM, FAR1, FASTKD1, FASTKD2,
FBL, FERMT3, FGFBP1, FHL2, FIP1L1, FLNA, FMR1, FN1, FOSL1, FOSL2, FOXC2, FOXP1, FRMD6, FRMPD4, FUBP1, FUBP3, FUS, FXR1, FZD10, FZR1, G3BP1, G3BP2, GABRR1, GANAB, GEMIN5,
GFPT1, GNL2, GNL3, GPATCH4, GPR158, GRWD1, GSK3B, GTF2I, GTF3C1, GTF3C2, GTF3C4, GTF3C5, GTPBP10, H1-1, H1-10, H1-5, H2AC4, H2AZ1, H2BC14, H3-3A, H4C6, HACD3, HADHA, HADHB, HARS2,
HCFC2, HDLBP, HEXIM1, HIRA, HK1, HNRNPA0, HNRNPA1, HNRNPA2B1, HNRNPA3, HNRNPAB, HNRNPC, HNRNPD, HNRNPDL, HNRNPF, HNRNPH1, HNRNPK, HNRNPL, HNRNPM, HNRNPR, HNRNPU, HNRNPUL2, HOXA10, HOXB5, HP1BP3, HPSE,
HSD17B4, HSPA1B, HSPA8, HSPA9, HSPB1, IARS1, IFI16, IGF2BP2, IGF2BP3, IK, IKZF2, IL16, IL1B, IL4R, ILF2, ILF3, IMMT, IMP3, IMPDH2, INSM1, IQCE, IQGAP1, ITGAL, JUN, KALRN,
KANK2, KARS1, KCNG3, KCTD12, KHDRBS1, KHSRP, KIAA0319, KIF12, KIF20B, KIF25, KLF10, KMT2A, KNDC1, KPNA2, KPNB1, LAMA5, LARP1, LARP4, LARS1, LBX2, LCN12, LGALS1, LGALS7B, LIMS1, LMNA,
LMO7, LOX, LRP1B, LRPPRC, LRRC59, LUZP1, LYAR, MAGEB10, MAGI1, MAGT1, MAP1A, MAP3K1, MAP3K5, MAP3K7, MAP7D1, MARK2, MARS1, MAST4, MATN4, MATR3, MAX, MCF2L2, MCM3, MCM4, MCM5,
MCTP2, ME2, MED12L, MFGE8, MFHAS1, MIB1, MICALL2, MICU1, MICU2, MIDEAS, MIPEP, MLH3, MOGS, MPHOSPH10, MRGBP, MRM1, MRPL12, MRPL14, MRPL15, MRPL18, MRPL23, MRPL40, MRPL41, MRPL48, MRPL49,
MRPL53, MRPL9, MRPS12, MRPS14, MRPS15, MRPS16, MRPS17, MRPS18B, MRPS2, MRPS23, MRPS26, MRPS27, MRPS28, MRPS31, MRPS34, MRPS35, MRPS7, MRPS9, MRTFA, MTDH, MTFMT, MTHFD1, MTREX, MTRF1, MUC3A,
MUC5AC, MYBBP1A, MYC, MYO18A, MYO1D, MZT2B, NAA38, NABP2, NAIP, NAP1L1, NARS1, NAT10, NAV2, NAV3, NCAPD3, NCOR1, NCOR2, NDUFAF3, NDUFS2, NELFE, NENF, NFIL3, NIPSNAP1, NLRX1, NOA1,
NOC2L, NOC3L, NOC4L, NOLC1, NOM1, NOMO2, NONO, NOP14, NOP16, NOP53, NOP56, NOP9, NPC1L1, NPM1, NPR1, NPTX2, NRDC, NRXN3, NSUN2, NUCLEOLIN, NUDT21, NUP93, NUP98, OBSCN, OPA1,
OPHN1, OTUD4, P3H1, PABIR2, PABPC1, PABPN1, PADI2, PALD1, PC, PCBP1, PCBP2, PDHA2, PDLIM4, PDLIM7, PDS5B, PDZD2, PES1, PFDN2, PGD, PHF20, PHF5A, PHF6, PHLDB2, PITX2, PKM,
PKP3, PLA2G4A, PLCD3, PLEKHH1, PLK1, PLOD2, PLRG1, PML, PNO1, PNPLA6, POLD1, POLG, POLR1A, POLR1C, POLR1G, POLR2A, POLR2B, POLR2C, POLR2E, POLR2I, POLR3A, POLRMT, POP1, POP4, PPA2,
PPIP5K2, PPP1CA, PPP1R10, PPP2R3B, PREX2, PRG4, PRKAR1B, PRKDC, PRMT1, PRPF19, PRPF3, PRPF4, PRPF6, PRPF8, PRR11, PRRC2A, PRRC2C, PSMA3, PSMC1, PSMD2, PTBP1, PTBP3, PTCD3, PTPN14, PTRH2,
PUF60, PUM3, PUS1, PYCR3, QARS, QPCTL, RAB11FIP5, RAD50, RAG1, RALGAPA1, RARS1, RBBP4, RBFA, RBFOX2, RBM10, RBM14, RBM15, RBM17, RBM19, RBM26, RBM3, RBM39, RBM42, RBMS2, RBMX,
RBPJ, RCN1, RCOR3, RFC4, RFX7, RIF1, RIMS2, RIN3, RNF130, ROBO2, RPL10, RPL13, RPL15, RPL17, RPL18, RPL19, RPL21, RPL22, RPL23, RPL23A, RPL24, RPL26, RPL26L1, RPL27, RPL27A,
RPL3, RPL31, RPL32, RPL35, RPL36, RPL38, RPL4, RPL5, RPL6, RPL7, RPL7A, RPL8, RPLP1, RPLP2, RPN1, RPP30, RPRD2, RPS10, RPS11, RPS12, RPS13, RPS14, RPS15, RPS15A, RPS16,
RPS17, RPS18, RPS2, RPS21, RPS23, RPS24, RPS25, RPS26, RPS27, RPS27L, RPS28, RPS29, RPS3, RPS3A, RPS4X, RPS6, RPS7, RPS8, RPS9, RPSA, RRM1, RRP12, RRP1B, RRS1, RSL1D1,
RTCA, RTCB, RTRAF, RUNX1, RUNX2, SACS, SAMD9L, SARS2, SART1, SBNO2, SCO2, SDAD1, SDF2L1, SDF4, SDHA, SDK1, SEC11C, SEC31B, SERBP1, SERPINH1, SETX, SF3B1, SF3B2, SF3B3, SF3B4,
SF3B5, SFPQ, SFXN1, SGO2, SGPL1, SH3BP4, SH3RF1, SHANK2, SHE, SIPA1L3, SLC1A3, SLC25A10, SLC25A3, SLC27A2, SLC3A2, SLIRP, SLTM, SMARCA5, SMC4, SMC6, SMTN, SMYD4, SND1, SNRNP200, SNRNP70,
SNRPA1, SNRPB2, SNRPC, SNRPD1, SNRPD2, SNRPD3, SNRPE, SNRPF, SNU13, SNX19, SOX15, SPATA31E1, SPATA31H1, SPEG, SPTAN1, SPTBN1, SQOR, SREK1, SRP14, SRP9, SRPRA, SRPRB, SRSF1, SRSF11, SRSF2,
SRSF3, SRSF6, SRSF7, SSBP1, SSR1, SSR4, ST6GALNAC6, STRAP, SUCLG1, SUCLG2, SYNCRIP, SYNE1, TAF15, TAF2, TARDBP, TARS2, TBL2, TCF12, TCP1, TDG, TECR, TENM2, TEX2, TF, TFAM,
TFB2M, THBS1, THRAP3, TIAL1, TJP1, TKT, TMEM109, TMEM131L, TMPRSS11A, TNFRSF18, TNPO1, TNR, TNS2, TOP1, TOX4, TP53, TPH1, TPM4, TPP1, TRABD2A, TRAK1, TRAP1, TRIM21, TRIM28, TRMT112,
TRMT6, TRMT61A, TRPM1, TRRAP, TSLIG3B, TSN, TSR1, TTN, TUBA4A, TUBB, TUBB3, TUBB6, TUFM, TUT4, TXN, U2AF2, U2SURP, UBA1, UBA52, UBC, UBTF, UFL1, UQCRFS1, USP10, USP36,
USP39, USP48, USP7, UTP14A, UTP23, UTP3, WDFY3, WIPF1, XDH, XKRX, XRCC6, XRN2, XYLT1, YAF2, YBX1, YBX3, ZBTB18, ZBTB40, ZC3H11A, ZC3H15, ZC3H18, ZC3H4, ZC3H7B, ZC3HAV1, ZCCHC3,
ZFHX3, ZFP91, ZFR, ZNF106, ZNF326, ZNF354B, ZNF541, ZNF586, ZNF703, ZNF740, ZNF787, ZZEF1

Gene set: PRKCDBP
protein kinase C, delta binding protein. The protein encoded by this gene was identified as a binding protein of the protein kinase C, delta (PRKCD). The expression of this gene in cultured cell lines is strongly induced by serum starvation. The expression of this protein was found to be down-regulated in various cancer cell lines, suggesting the possible tumor suppressor function of this protein. [provided by RefSeq, Jul 2008] (NCBI Entrez Gene Database, 112464)
Link: http://www.ncbi.nlm.nih.gov/gene/112464
